cell part (part 4 of 4)
Homo sapiens, Harmonizome dataset LOCATE Predicted Protein Localization Annotations

Any constituent part of a cell, the basic structural and functional unit of all organisms. (Gene Ontology, GO_0044464)

Link: http://locate.imb.uq.edu.au/searchpages/HumanGO:0044464.shtml
Set type: cellular component
Association: protein-cellular component associations by sequence similarity to localization sequences
Measurement: association by computational motif search

Genes, continued:
ARSI, ATG4A, KCNK12, MAMDC2, CIBAR1-DT, HLA-DPA1, KRT5, KIF24, DUSP13B, FGD2, CCAR1, KIAA1191, MYL12B, CCDC8, CHST4, DLX3, COX6B2, MANBAL, MPG, MAP2, MYC, APPBP2, IQCF6, C2CD2, CORO1C,
ATP8B3, CDK14, GPX3, HNRNPF, ARPP21, ITGB1BP2, GSC2, AMELY, CLUH, CS, GCGR, MRPS18C, OAT, FITM1, LOC728819, DYSF, ETAA1, FAM222B, LHFPL1, CACNB1, FAM114A1, FRA10AC1, MRPL44, CXCR5, HEXA-AS1,
HIVEP1, ENDOV, MSX1, EEF1B2P3, GFM1, CPEB2, CNOT1, DUX4L4, COBLL1, ECH1, HMGB2, MOSPD3, AGR3, NRG1, ABHD14B, METTL8, MRPS28, NFKBID, AMT, LGR5, MT1F, ENOX1, CIMAP2, GAB1, FAM27B,
CAMK1, BTF3P11, KLHL41, FAM229B, CORO2A, ADGRD1, KLHL36, CD69, HSPB3, LOC441956, ENC1, ASXL2, MEN1, MACC1, AMIGO1, NARS2, C14orf93, ITGA11, CNPY2, COX6B1P3, HDDC2, BBS5, MRPS12, AOPEP, MYOD1,
DCUN1D5, AGER, BTNL2, EGFR, LOC440982, BNC2, NCOA7, MUCL3, CCDC125, NKAPP1, ICA1L, GFPT2, CIDEC, GPN2, LSMEM2, CYTH1, LOC202227, GRM7, JARID2, COG3, OBSL1, LINC03041, CDK5RAP3, MBD3L4, GSTO2,
ARSJ, C1DP2, ANKRD34A, KAT2A, CD209, IARS2, MAPK6, CEP135, KCNA3, ALDH9A1, KRT8, CACNA2D3, EGLN1, ADH1A, MRPL27, ADCY4, DGAT2L7P, FKBP3, OAS3, ACTRT3, ADH6, AQP4-AS1, ADCY9, CDC42EP2, CALHM1,
COX7A2, ENO3, BPIFB1, CDKL4, COL17A1, NLRP4, HAUS1, MRNIP, BBC3, ITGA8, HTT, MBLAC2, LOC642947, FNTB, NABP2, KLHDC8A, POGLUT3, MSANTD2, KATNAL2, BARX1, ADAM18, C10orf120, GYPB, FURIN, EXOSC1,
HIC2, RRM2, CLK3, DHRS11, NISCH, CMKLR1, CLIP2, KICS2, KERA, CTSL, ANP32CP, COPS8, FSAF1, GPR63, CYTIP, LAMC3, GAR1, COL20A1, HEXB, CKB, ASB5, EEF1A2, CIAO2B, CTXN3, CHD7,
HSD17B4, CHTF18, NSUN7, KALRN, REXO6P, BASP1, FMNL2, EPB41L4A, EOLA2, LPXN, HSD17B1, NBAS, BCAP31, KLHL15, ARHGEF28, FASTK, LINC00900, GPT2, QTMAN, ERCC5, CSTPP1, FKRP, ABLIM3, NOX1, CAMK2B,
CARMIL1, FOXR1, HAND2, CHERP, CD81, APBB1, C6orf136, NEK11, LRCH4, MPPED1, MLH3, MVD, MED22, DIP2C, LINC00260, MRPL10, C18orf15, MOSPD1, CIP2A, LOC145783, ITGA4, CCDC54, FLG2, FEM1C, MPHOSPH9,
CRYBA2, EPDR1, JUND, CHCHD2, GSDMD, PUDP, NUP58, MBOAT1, LRRC10B, ANKRD30BL, LRRC20, LOC644090, EVL, ACSL3, COX4I1, CERK, NCLN, COMTD1, NAB2, MITD1, ALB, CNBP, GCFC2, CLLU1, CREB3L3,
GLB1, EIF2B3, FAM90A4P, DECR2, CACFD1, ANP32BP1, DCT, ANKRD18A, IQCN, KLHL11, JMJD6, LOC649305, ENDOG, ASCC2, CALML5, KDM4E, DNAAF8, CCNK, DEUP1, FERRY3, GBA2, ERMAP, DAPK2, DRD2, MESP1,
GABRB2, NASP, LEMD3, LINC00862, FAM13B, CEP72, LINC01344, FGD4, IVNS1ABP, BAHCC1, LEMD2, CLDN11, ELMO1, JAKMIP2, DGKK, HOXB1, GCNT4, CLN3, EIF3D, LNP1, NME1-NME2, MUC21, SLC67A2, BRSK2, FAIM,
GPT, IFT57, HNRNPA1P52, LMBRD2, ABCB9, DARS2, LTBP2, C9orf50, ACSL5, CACNA1F, BRF1, GORAB, MGAT2, NGEF, MET, EIF3J, ARRDC1-AS1, LOC391359, FBLN2, CNTNAP3B, XTBD1, DOHH, FCRL3, FZD3, CPM,
CTNNA1, EDF1, CSGALNACT1, CHRM4, EMP1, GREP1, KDM2B, AATF, ADCY10, KIR3DS1, MTF2, FRYL, DPP7, KRTAP8-1, MORN1, FAAP24, ITGB2, LOC401703, LDLRAD4, MOSPD2, ARHGAP6, FAT4, MTHFD2, KIF27, ALG9,
AKAP7, NAA38, KLF13, OGA, DCC, GLUL, OIP5, FMO1, LINC00243, APOC3, EPX, ADSS2, ABCA3, LOC442132, FNDC3B, ACBD3, DMRT2, ARHGEF7, CDC42EP3, ARMC6, KIAA0753, ICAM1, CD79A, NOS1, LIMK1,
LOC392364, HLA-E, ACSL1, MAGEF1, LOC285423, LRRC23, DHRS4, HORMAD1, BRCA1, CNGB3, IFT172, DNAJC19, CASP10, DPY19L2P4, ADH7, LOC646471, MFSD12, MTHFSD, CDKN1C, GGTLC2, DCLK3, MSC, C9orf152, DPY19L3, KCNK16,
ID1, HCN1, LOC644006, FJX1, FBXO11, LOC284395, BCAP29, APBA2, NEIL2, GAP43, EDNRB, CSRNP1, ANKRD33B, ESRP2, MICALL2, CCDC77, HSPBP1, LOC440292, LPL, NT5C1B, FAM20B, DPPA5, GLS2, MSANTD1, FRMPD4,
DCUN1D3, RPP38-DT, AGXT, LY6G6F, IL22RA1, GALR2, LRRC27, REX1BD, CAPN13, LHX9, HIGD1B, HOXA1, CDC5L, FLJ39080, CCDC180, BMS1, ALPK3, CYB561A3, AGPAT3, ING4, DENND6B, COA3, DSP, GMNC, DONSON,
CD300LF, NRP1, ANO5, GPHRB, CROCCP2, ADGRF5, ARL13A, LINC00208, FAM135B, CFAP69, CLPTM1, LOC646767, GTF2E2, DNAJC22, LOC401002, NRG3, CCDC73, FBP1, LINC01192, ACD, C10orf143, AKR1B1, DDO, ABCD2, LOC391343,
DDR2, ACTN3, CYSRT1, NIPSNAP3B, HLCS, MARCHF8, MTERF2, KRT18P8, ALDOA, GULP1, GABRQ, LMCD1, FAM111B, MUC1, BMP2K, GIPC3, EOLA1, DACH1, CDK3, METTL23, NOP56, INTS11, LYSMD4, BTBD17, C10orf126,
ARHGAP44, DIDO1, ITCH, LINC00879, CFAP300, HEPACAM2, CCNE2, BAD, MAGEC1, GBP1, HOXD8, GAL3ST1, LOC729545, ESYT1, NEU4, MB21D2, MMS19, BRMS1, MSL2, BABAM2, GALNT5, IBA57, KL, FBXO8, CHAF1A,
NAT9, BOLA3, COPB2, CTBS, MAGEA1, BCRP2, CDC40, LOC440059, B9D2, LIMD1, MCOLN2, GJD3, SLIRP-OT1, MLYCD, HDAC2, LYPLAL1-AS1, CENPVL3, FAM90A14, CELA2B, DUSP1, MRPS17, FBXO40, CDKL3, LOC653406, BNIP2,
AKR1D1, NXF4, ELOVL7, GLI1, LRRC10, GPALPP1, LPAR1, IVL, MTF1, ASB12, LOC399715, ADPRS, DMTN, DPF1, CTR9, ADAMTS3, MAP10, AMMECR1L, ITPKB, NARF, MYO18B, OBP2A, MAP1LC3A, CD55, GAREM1,
DLG3, CEP162, MRPL24, AAMP, MERTK, KLK13, SLC61A1, MOV10, CIB2, CPLX3, C2CD5, ARHGDIG, EEF1A1P11, CFAP276, DENND1C, LOC646652, HOXA5, CEP131, BARD1, MRPS11, KNL1, CHST5, KCTD3, IL32, FOXG1,
LRAT, LYRM7, FLT3, ECHDC1, ERLEC1, MB, NUP133, KRT8P11, HTRA2, IHO1, B3GNT7, HYI, KIF9, KCTD21, DUX4L17, CLIP3, GLDN, MTFR1L, DNAJC21, ADA2, LOC102725135, KREMEN1, ADCY8, HUS1B, AGAP6,
HPGDS, LAPTM5, BTBD18, IRF2BP1, CELSR1, ABCB5, TLCD3A, DUSP11, GAS1, NUDT7, DUSP10, LOC728660, HFE, LAT, GSG1L, LONP2, NEUROG3, GOLGA2P5, ELOF1, LOC645321, KCNA4, C7orf25, HSD3B7, ENTREP3, LRRC26,
NFX1, LRP6, CMTR1, CLEC4C, MKX, CETP, KRT16, NIP7, BAZ2A, ERICH3, ABI3BP, AMN1, MTMR2, COL8A1, MRPS6, CLIP4, COL16A1, KGD4, HNRNPA3P6, EPHX2, MACROH2A1, CBY1, CCDC7, ATP1A3, MAIP1,
FTL, HYDIN, ATP1B3, LOC648987, AMHR2, DCUN1D4, F8A2, NCOR1, LUZP2, ADGRB3, COPB1, MASP2, KIT, KIF26B, KCNK5, MED8, MIS18BP1, CYP2D6, BTBD8, ARFGAP2, NAP1L5, EPN3, DYNLL2, GLIDR, NFE2L1,
FCER1A, ACTC1, NAA40, ACOT8, BEX2, N4BP2, HBG2, MBD2, BCL6B, CTAG2, MYL3, B4GALNT1, LRRC24, MOGAT1, KDELR3, MARCHF4, DHRS7C, DSC1, CERS6, MPC2, GSTTP2, IQSEC1, LOC646674, CREB3L1, FAM131A,
MCTP1, AURKC, CCDC198, EIF2AK1, FSHR, NKX2-4, MAML3, MCU, PHETA1, ACER1, NCOA6, ACOX2, NPNT, STPG4, DSG2, MCM7, JPT2, FILIP1L, ASB16, NSMCE4A, MICU1, CENPH, ALKBH2, ARHGEF11, CCDC169-SOHLH2,
HSD11B1L, IL1R2, ATF4P3, CYP4F22, BTF3, MCUB, POU2AF2, KAAG1, LINS1, HEPACAM, CATSPERG, GP9, MYL12BP3, DCDC2B, DYNLL1, CLYBL, ANKRD20A3P, KCNJ6, KRT12, IFT38, CASP7, CHCHD2P6, HJV, GSTA4, LOC642366,
NHEJ1, CHRNG, CHST2, CWF19L1, CARS2, ACRV1, MRPL45P2, AP5M1, LOC644303, DTX4, BCDIN3D, COPS6, MRPL21, DYNC2LI1, CABP2, MRPL19, DERL3, ARPC5, VXN, METTL18, L3MBTL2, LOC390760, MMP19, ITGB3, GXYLT1,
MRPS34, HAUS4, PAK6-AS1, MFSD11, HSP90B3P, BET1L, LIMD1-AS1, CAPN6, MTA3, ABCD3, CYBC1, LOC254028, GNAS, ARHGAP24, ATP5ME, MBTPS1, ANKRD36BP2, GPR39, MRGPRX3, BFAR, MPZL2, HAND2-AS1, ADH5P4, CEP170, NAV2,
CASP8AP2, BTNL8, KLHL27, GGT7, NDUFV1-DT, COQ3, ARFGEF1, DCAF13, MRPS18A, KMT2B, CROT, AGBL2, DYDC1, C1orf210, GLO1, DNAJC10, LPCAT1, ADM2, CCER2, ACTBL2, EBLN1, KCNAB1, ALG10, CYP2A7, AGTPBP1,
ALDH3B1, CDK2AP1, C1orf94, NSUN5P2, GP6, ASXL3, MAP3K11, NLN, NT5C2, FLNB, GOLGA8G, GOLGA4, DCXR, ERCC2, LZTS3, MKLN1, DALRD3, FLJ32154, C5AR1, ATP10B, GSDME, ARL6IP4, C20orf173, GRK4, CDH1,
MASTL, MTERF4, LENEP, CASP8, LRRC75B, LAP3, LDHD, ACAP2, F3, IFIT3, LRGUK, ELAC2, MUCL1, LY6E, SLC33A2, MTRR, CLCA4, CLIC3, FAT2, ANGEL2, MFSD1, CISD2, NCAM1, LOC645553, LAMTOR3,
DGCR8, NEBL, SHOC1, AWAT2, GIT2, GLB1L2, CARM1, FLJ31945, AKAP17A, GPRIN1, ILDR1, FUT4, DFFA, CDC6, ASTE1, INIP, GNB1L, GFPT1, COQ5, HABP4, CSNK1A1, MYLK4, CRYGS, HUNK, LRIG3,
INTS12, CRACR2B, KHDRBS3, CFAP45, KIF17, ARL6IP1, CECR7, DUBR, NEMF, C1orf185, ADAMTS9, NEXMIF, LRRC39, NQO1, LINC00308, MAN1A2, DHRS4L2, CANT1, MUC15, GASK1B, BRCC3, GNB5, HNRNPA3, MEF2A, NOL10,
JAK3, CNKSR2, ELOVL1, CASP5, CREM, GOLGA8K, LINC01588, JMJD1C-AS1, HTR2A, IKBKB, EXD2, ALPP, MBTD1, LRRC37A5P, LOC643855, FEZF2, GBA1, HEATR5B, MC5R, CIBAR2, MPZL3, H3P16, CEPT1, IDE, IP6K1,
H2AP, MTMR3, CHMP1B, LINC00239, AXIN1, IHH, CDHR1, NAA25, GPR62, LOC646938, IQCH, BZW1, NDC1, AQP10, KRT71, NDRG1, GLRA2, CLEC2A, EIF3F, HIF1A, NRG4, H1-1, NEURL4, ALDOC, DLGAP5,
ALG14, DENND10P1, HBD, CYP2C8, CCNT1, ILDR2, H6PD, CDK8, LEPROT, FHDC1, C19orf81, ARHGAP26, MUC5B, ESYT3, GALC, NSMF, CNTNAP3, EYA3, MOB4, LOC647983, DIP2A, OGDHL, COX14, E2F5, NID2,
HLA-DQB2, ID2, EIF5B, FOXP3, NUDT4, GAS2L3, CCDC66, DMKN, EMCN, NADSYN1, KCNT2, DLL1, DDN, MATN3, BBS1, KRT74, IL6R, DAO, GRIN3B, CWC27, GNB4, CYP2E1, MYO6, C3orf36, IGHM,
FXR1, MSANTD4, H3-4, GPRASP3, MGARP, ACTRT2, MORN2, CACNA1D, HPS4, LOC646665, CENPB, LMTK2, C9orf72, GMIP, DRC2, SOFU1, CD99, FAM3C, GPR135, ITPKA, CDX2, CFAP97, CLDND2, APCDD1L, ECM1,
KLC3, CTNNA2, GDPD4, KATNB1, BIN3, DNAJB12, CTCF, CD44, LANCL1, DHH, FIP1L1, DHRS12, C10orf90, IL18BP, LBR, MRGPRE, ETFB, GJC3, DOCK9, MUC19, LRRC1, CRABP2, FAM216A, MYO1G, ANKRD53,
NFYC, SMIM26, HMGN2P16, GAPVD1, LOC541473, MRPS7, CMPK1, DFFB, NEIL1, MAT2A, C4BPA, CYP3A5, BRDT, MCCD1, MTUS1, ADAMTSL4, CORIN, CLIC6, CISH, C8orf74, DISC1, HOXA3, CEP70, MCCC2, LRRC47,
MRPL55, HSPA14, CNOT7, COL6A1, DMXL2, LIN28B, EFNA3, BLOC1S4, CCDC170, CRAT, DCAF12L2, BCORL1, DNAI7, KCNQ1, CRNDE, FAM53A, CLINT1, LINC00314, CWC22, CPOX, CD6, ARGLU1, GFI1, CDK12, MAML1,
NDUFB10, CHD6, AKAP11, LOC390705, GIT1, AFAP1, MRPL14, NIF3L1, CTSD, FRMPD3, ATF5, MTA2, ERVK-6, AMOTL2, EXOSC9, FDX2, KIF13A, LOC646976, CHD9, ENG, CCDC90B, HNRNPU, EIF1AD, GPATCH3, DOK1,
NREP, NSFL1C, DNPH1, H2AC20, MICA, FLJ45482, CHLSN, HTR2B, KBTBD2, CILK1, C2CD2L, LOC647481, IL15RA, LYPLA2, FBXO22, HCG9, LRRC42, GSG1, ESRRB, ACBD5, IVD, AKIRIN2, ARFGAP3, A2ML1, LOC646014,
HERC4, EMC10, MARCHF6, PEX39, LSMEM1, AMBN, FLG, JUNB, MRGPRF, DSN1, SHLD2P3, LYSMD1, CDH26, CEBPA, OBSCN-AS1, HSD17B6, MED19, CLCNKA, MCEE, LRP5L, OCLN, KLRB1, NINJ1, C19orf53, GFRA2,
MIDEAS, KPNA3, CAST, HDGF, C1orf50, GATB, BAG3, CCIN, IQGAP3, INPP5D, C1GALT1C1, ITK, CHID1, ANXA6, ENPEP, EPB41L5, CTSS, MPL, BMPR1B, LOC401957, IARS1, NME7, CD244, BEST3, AARD,
LOC645949, GEMIN2, DHRSX, KAT5, IGF2BP2, NRGN, ANAPC4, NEXN, EPHX1, MRPL43, OCA2, LARP4B, EXOC8, DNAJB13, HAGHL, LOC646626, COMMD10, DSTN, LINC00869, CES4A, DACT3, GCG, DSEL, LINC00528, LRRC36,
NPAS2, CCDC78, FOXB1, GIMAP2, LIG1, GIMAP7, MAEA, MRPL48, DDOST, BEGAIN, DEFB124, ELK1P1, ANKRD30A, CBX3P2, CHCT1, CCDC82, PALS1, ASIC3, CTIF, CH25H, LOC646021, LOC127011, ITGA2, HAUS3, C1QBP,
GYPE, GNA14, HBG1, NDUFA9, HCRT, ADGRA2, BRMS1L, DHRS9, MLLT11, C6orf163, ANKS1A, CDK17, LOC391322, CLDN3, ANO6, CBLC, FAM218A, NTRK1, EIF4E1B, MRPL23, DNAJC3, ADPRM, KRT80, GFOD2, GRIN3A,
CRYZ, LRRC74A, A2M, MBD1, MRGPRD, GRID1, KLHL34, LOC645598, DGAT2L6, GPR142, AGL, ACSM5, HOXB13, MAPKAPK2, OFD1, GRHL3, DAPL1, KDM3A, CALB2, MYH13, KRTAP10-2, LMOD1, MRPL45, MOV10L1, ATP5MG,
EIF6, GRIN2B, AXDND1, ERRFI1, HDAC8, LOC285484, MAF1, FZR1, EFCAB3, NFATC2IP, DIPK1A, FMO4, ARAFP2, BICDL1, HSD17B10, DNAJB14, GRM1, DPH3P1, CFAP47, CCZ1B, NDUFV2, KLHDC7B, MRO, GNAO1, NARS1,
NFKBIL1, KLRC4, GNE, MAGEA11, MOSMO, ISLR2, FCRL4, CIMIP5, NEU2, CDC42SE2, CBLL1, NINL, DDIAS, MED13, ASPNAT, AADAC, ILK, MEF2C, ATP13A4, FBXL16, NCKAP1, ARL4C, INTS15, GPR22, PUM3,
GLRB, METTL21EP, HIF3A, MROH9, ELF2P4, DNM2, HIPK1, ARL11, DCAF6, ASCL1, KCTD10, LOC401296, GCHFR, RTL8A, HNRNPD, MEIOB, ISG20L2, HAUS5, DNAJA1, ISY1-RAB43, DRC4, GCNA, OGFRL1, CPNE4, CCNA2,
IMMP2L, NCF2, C8G, GCAT, ATP5MC1P3, CLEC2D, CSN1S2AP, INE1, HHLA2, FCF1, CD68, HOOK1, CHRM3, NR1H4, HMGCS2, ATP2B1-AS1, CDKL5, CCDC174, MAU2, NDUFA7, MAPK4, CLPX, LCORL, MYOZ2, LOC390933,
LINC00960, MAGT1, ADGRA3, IL31, DEPDC4, FBRS, MTHFS, VPS26C, KDF1, HSP90AB3P, LOC644172, ARL17A, LOC647323, MALSU1, CATSPER4, ABRA, BBX, ATRIP, ACYP2, LGALSL, KAT14, FAM91A1, CLK2, DDHD2, MPP7,
ASAH2B, KREMEN2, ERICH5, DCST2, MCAM, HOOK3, KIAA1958, FANCL, LIX1, CWC25, NPM1P39, NKX6-3, CCDC127, BDNF, KLRG1, AADACL4, MCHR1, LOC649201, IRS2, HNRNPA0, CANX, FOXK1, CHRFAM7A, LCK, ANKRD10,
ECE2, FAM204A, CMTM3, MAP2K6, LINC00865, POGLUT2, ADRB2, HIGD1A, FAM20A, KLRF1, DDX54, FOXL2, ACTR5, ADCY7, BTN2A1, LRRC4, MEX3C, CDRT15L2, APOL2, OGFR, IL15, KDM3B, DTL, LILRA4, CCDC80,
ZNG1E, KCND2, LOC441268, CCDC9B, HEATR4, FAM194C, CFAP95, HNRNPH1, KRT20, NPM1P28, ALDH5A1, KNG1, GBP4, NUP210P1, CTAGE9, H2BC21, DDB1, KCNJ12, C16orf89, DPY19L2, FAM90A20, DGKZ, LINC00469, CENPW, IMPG2,
CT62, KLHL23, ADAMTS12, CNTNAP5, B4GALNT2, ALMS1P1, LOC643441, CD300A, LGALS7, LOC643373, IGFBP7-AS1, GOLGA6B, GSTA5, HSPB6, KCP, EPS15P1, IMMP1L, EN2, GOLM2, MMS22L, DQX1, CRK, MLF1, DDTL, MRPS31,
LRPPRC, LHFPL6, OCIAD1, CLCC1, AFDN, C6orf62, C3orf22, CD48, CD1B, DERL1, KLRC2, BEND2, CYSLTR2, FTH1, NPAS1, LEMD1, FAM106A, KLRA1P, GSR, NDRG4, MTM1, ALG1L6P, ALOX12B, FBXL14, HS1BP3,
NUDT9, LOC442572, CDC37P1, FANCI, GNB3, CLCN6, INA, NR2F2, NAXE, CDH16, LINC00310, DOK7, KIR2DL3, MBNL1, MORN4, TASOR2, MRPL41, LINC02249, CD80, LRRD1, EIF3J-DT, GLA, LOC647145, COL27A1, CAND2,
FIMP1, LOC284577, HNRNPA1P35, DIS3L2, CFAP57, IMP4, CASP3, HSPA1A, H2BC11, ARMCX6, ACP3, CIMAP1C, ERCC8, CLDN12, HADH, LOC653698, KIF4A, LOC284912, NETO2, DLL4, COG4, MID2, EXOC3-AS1, MPV17L2, KIRREL1,
FIGN, EEIG1, DDAH1, GTF3C4, TMEM51-AS2, LOC401068, NT5C3B, NF1, MVB12B, LCLAT1, HOXA10, HSPD1, MON1B, LRRC66, ANKS4B, C14orf39, HEMK2, GLYATL1P4, LETM2, JAKMIP3, DDX17, B3GAT2, DIAPH1, ACADVL, GJA5,
HSP90AA1, HSH2D, KRT15, ACSF2, B3GNT8, NMS, H2AC7, KCNK17, CAP1, YJU2, FAM90A16, OAF, DCAF17, LOC441601, FMO5, DNAJC2, CDC25A, DSC2, IGDCC4, ITGBL1, LINC02915, AIRIM, KIF4B, H2AC19, NFIB,
HAS3, MAGEB2, CRELD1, GANAB, CDCP1, IGFLR1, MMP13, DNAH8, MS4A5, ARFGAP1, NUGGC, COPS9, HOXB3, MRI1, ANKRD30BP3, APH1B, CAMKK2, CDH22, DZANK1, CHD8, LOC649238, LYSMD2, LOC647070, SPMIP6, ESX1,
LINC02877, BPTF, DPPA3, NLRP2, C17orf67, CXorf65, EMILIN3, CA6, ELSPBP1, MICU3, ABCF3, NEIL3, EID2, FAM153CP, BCAS4, GNPDA1, DLG5, DNAJC6, CHRND, IMPDH2, KRTAP19-5, MAJIN, JMJD4, EMC3, NUDT16L1,
ASAH1, FGR, GPR160, LCP2, COG1, LMF1, NOP53, NOTUM, FBLL1, ADH5P2, GNG11, ADI1, CTBP1, HSD17B3, FER1L6-AS2, INPP5A, NOMO2, ARID3B, FXYD2, DUT, EIF4ENIF1, N4BP3, IQCE, CEP97, GLMN,
KLHL4, NRF1, CDC37, MAP7D1, DSCAM, NRIP3, CFAP54, ATP1B1, KLK2, AMER3, LGALS12, ABCB6, CNDP2, CMAS, KPNA4, NOTCH3, KIFC2, FAM90A7, CA5B, C3orf70, MAGEC2, HCN3, MAN2C1, HLA-C, CELA2A,
GEM, CDC45, CEACAM4, LINC00200, AMIGO3, LOC642361, FYTTD1, CHIC1, FLJ46875, ERO1B, GAN, ATXN7L1, CCPG1, LOC202181, BOD1L1, KRT18, HELLS, GALNT9, MXI1, HMOX2, MON1A, ABI3, IRX2-DT, NCSTN, OLFM3,
ARRDC2, LINC00052, NTRK2, ANAPC7, NXPH4, RAMAC, MRGPRX4, GAB2, MINDY1, GTF2A1L, ADGRL1, COL11A2, HSP90AA2P, GGA2, LNX2, LCN8, STPG3, MAVS, AGBL1, HAO1, LOC389405, DNAH2, BTBD19, MRPS16, CYP17A1,
HMGCR, GOT1L1, C11orf97, AMDHD2, CHN1, ETNPPL, TMEM250, APBB3, C5orf58, INAVA, NAF1, ANXA8L1, IGSF22, GMNN, VPS50, FLVCR2, CCDC74B, GTF2H1, FPR1, NT5DC2, CRELD2, CELF2, GABRA3, CSAG2, INPP5F,
CACNA1B, CEL, LINC00216, KANSL2, FMR1NB, DIXDC1, ERG, MRAP, LINC00311, DMAP1, ACOT6, VCF1, CCRL2, ASF1B, DCP1A, KRTCAP3, CLN5, LOC644584, MED6, DHPS, CASTOR3P, NEK7, EHHADH, GABRA2, MYCBP2,
ARHGAP29, ADISSP, CDC37L1, QNG1, DUSP19, NFATC3, C4orf36, CALHM4, LFNG, MYRFL, FAU, CARD16, ADHFE1, FAM234B, GDAP1, HNRNPA1P7, GTF2I, ICE2, BBS10, IRAG1, NR4A2, IFITM1, CCDC177, TMEM94, ALDH16A1,
DNAH5, LOC401052, NAGK, AMTN, ANKK1, LDOC1, CDK5RAP2, HSPB7, NOCT, GTPBP2, MLPH, KHDRBS1, DCAF15, IQCJ-SCHIP1, HNF4A, KIF11, MBD6, TLNRD1, ID4, MTFR2, CDK15, LOC441488, CLNS1A, ARHGEF9, GPR75,
NDUFA5, MARK4, COL12A1, LOC441666, DIRC1, EIF5A2, CYP4A22, HELQ, ITPR3, CPS1, MIR205HG, CIMAP1D, GJD4, HSP90B1, ACKR5, ATP5F1A, DDX51, HLA-DMB, EXOC6B, ARL9, FBXO43, AMZ2, NNAT, ERLIN1, NPVF,
C6orf132, NOTO, LOC644265, LMX1A, CSF1R, MEI1, COX15, NBEAL1, CCDC126, HNRNPUL1, KDM4D, ESPNP, CTPS2, MTA1, LOC644135, ALS2CL, NACA3P, NDUFS8, IRF2BP2, NCMAP, GRAP, LONRF2, GATA3, HINT2, DNASE2B,
AKR1C6P, NPY5R, FAM114A2, REDIC1, IQCK, C6orf89, EIF4G2, KY, LARP1, GRIN2C, ALG12, COX5A, STYXL2, H3C1, CAPN5, PLPPR1, MTIF2, ALDH1B1, IFT140, NUDT12, BID, LYL1, MBNL3, MXD4, NUCB1,
MSH2-OT1, ARL17B, NMI, MTFMT, FIGLA, BAG5, CDC20, CMBL, EPB41L2, NKIRAS1, GON4L, CACNA1H, MRPL39, LOC644450, KRTAP27-1, FOXQ1, KRT3, CFDP1, MAP2K1, KCNK2, CLCA3P, NANOGNB, KRT10, ADGRF1, HEMK1,
FAM153B, GGT5, ACADS, CD226, LYRM1, NFIX, MRPS23, GCNT7, IRX3, NOS3, ATOSB, FAM153A, FLJ44635, DCDC2, AGAP7P, DESI1, HAGH, DDX56, KNCN, MAP9, MTMR7, DDX1, LOC644462, ERAL1, KCNMB1,
LOC284344, ACAP3, CDC123, LZTS1, DDX25, LOC644173, MBD5, FGFRL1, KLHL5, CAPZA1, FNDC5, BCORP1, KNOP1, CDK2AP2P3, HEATR3, INO80, ATPAF1, GSTM2, MAGEB6B, CFAP46, ACOXL, PIMREG, ADGRB2, HMGB3, LOC642643,
GPR150, GYPC, GML, HERC6, CSMD1, HDAC3, CBR3, NEURL2, COX6C, LIPF, ATP2A1, BMS1P9, LIPI, ARSA, NGLY1, CTAGE10P, SACK1G, ELK1, ARID3C, ATMIN, KHDC3L, FBXO33, FBXL5, BNIPL, MED9,
LMAN2L, LRRC77P, EEF1A1P5, HEBP2, CENPBD2P, LOC440981, CCDC137, KIR2DL4, CDK6, CCNA1, MTX3, ARHGEF6, LOC646736, FANCF, HNRNPA1P66, CYFIP1, GAGE3, NRCAM, FAAP20, FAM3A, HP1BP3, ADCK5, FAT3, KNSTRN, DDHD1,
LOC390876, CHRM5, CASD1, FUT8, ERCC6L2-AS1, FAM9C, GSTM3, PRR23E, LRRC9, PLPPR5, IRAG2, DUX4L15, AIRE, ADGRG6, FLJ13224, FAM111A, KRT19, CHCHD4, GPR87, MYO1C, FCRL1, FADS3, ATP11B, ACSF3, MYL4,
FOXO1, GPR151, NGB, JAM3, ERC2, EMP3, FAM228A, RLIG1, NT5C, GK2, ECI1, MAOB, LOC390998, BCL6, LIN7C, GRM2, LOC441239, DYRK1A, FSCN3, KCNS3, LOC286297, DROSHA, MAPK10, CLRN2, DNAJB1,
ATP1A1, NEFH, LOC401320, IPO13, CPT1B, LOC283440, GGA1, ARHGAP39, KIF2C, KLHL14, AASS, CCR10, CDYL, MALRD1, MMP17, LOC643381, ANKRD13A, LINC03042, KDM5B, CAMTA1, EXOSC2, CMTM4, CENPA, NECAP2, ADGRG1,
AP1B1, BRAT1, GCSH, FBXO30, ARMCX5-GPRASP2, DCST1, MLANA, FAHD2A, LANCL2, PRXL2B, LOC649935, KIF14, SACK1C, MAP2K7, ATG3, NPHS2, DCLRE1B, DCD, ATP5PF, NUDCD3, NUDT5, MYADM, DPP3, CSPG4P5, HFM1,
MYL6, CASP6, LGALS2, MAPK7, LRRC56, KCTD12, DST, B3GALT4, LOC646241, DECR1, ABCC11, FAM220A, SLC19A4P, ABCA7, METTL9, MCIDAS, LOC402096, LIN7B, CCDC144BP, ADAMTS18, AJUBA, MYO7B, L3MBTL3, ENOSF1, COLGALT2,
EZH2, CD248, HPRT1, FPR3, ASIC5, LOC644357, FAF1, LOC646227, MAPKBP1, LYPLA1, MATR3, ADCK1, KIAA0513, ZNG1F, HLTF, MRPL40, CTDSP1, DDX60L, CCDC13, B2M, CINP, HNRNPA1P32, ACTR1A, HMOX1, DMRTA2,
BCL9L, ATR, FOXI3, MISO1, MAF, BOLL, BDKRB2, EIF1AX, MDH2, FBF1, MIF, DENND2A, BMS1P1, MTARC2, MAGI3, KDELR1, DEAF1, FBXO38, FCRLA, CAMK2N1, CRB3, ICOSLG, FBXO28, BICD1, KATNIP,
ADGRF4, CBR4, LHFPL5, CLDN20, LOC402175, JCAD, L1TD1, AMOT, DLST, IFIT1, CYP27C1, ECRG4, DDX60, COQ7, CARS1, MAP3K13, DIMT1, GPR83, GRIN2D, LOC728877, FOXC2, STN1, ILF3, CHPF, FBXL22,
CNTN1, CAGE1, HECW2, MAN2A1, CHRM1, VCF2, ATP4A, DCAF16, A1BG, LAS1L, EXOC4, BCAS2, COXFA4, CBFA2T2, LSG1, CYP46A1, DHRS7, COA6, COX7A1, DPH2, HDGFL1, SPRING1, HIP1, DMRTC1, DENND5A,
EXOSC3, CREB3L4, HCFC2, IL13RA1, ADORA2A, NKX3-1, CD96, MFHAS1, APLP2, ATF6B, ATG2B, GTF2A1, LGSN, IL31RA, FHL2, GTSF1, CTAGE6, DIRAS3, MIDN, EID2B, NOXO1, ADD2, HSPA4L, CCDC12, CEBPB,
MAEL, FZD10, NOTCH2, CST6, CHRNA2, ATG13, GUCY1A1, EBP, EBF1, FAM193A, FAHD2B, HAVCR1, AUP1, ARHGAP42, NCR2, OTULINL, ACTR2, ARMC12, MGAM, GALNT13, KIAA1586, BRCA2, AQP7P2, LOC285095, ADGRE4P,
AGAP11, SPATA46, AIPL1, MEIS1, LOC101929876, EGFLAM, NOL7, GPANK1, C8orf17, IQGAP1, ECI2, MAP6, MTCL1, KCNJ5-AS1, KRT25, ACVR2B, BCL2L10, DGAT2, DYDC2, DIO1, FOXH1, ACVR1, NCOR2, CKAP4, APOBEC3F,
ARRDC5, MCUR1, SPATA31J1, ANXA4, BTF3P16, BMP1, NSUN3, C1QTNF1, MYBPH, LTK, NIPSNAP1, LOC653513, TMEM266, MROH3P, IFT43, B3GNT6, DUS4L, COX7C, NACA, ELP5, LNX1, TEX47, GMCL1, HACD4, CFAP44,
ARSD, BSND, NDNF, FAM74A1, DOK6, NUDT2, CCR3, ASPRV1, AHCTF1, GAGE8, NAA20, LBH, CCNYL2, IRGC, KCNN2, KMT2C, CACYBP, LMNTD2, LGALS9B, NMUR2, HMGN3, CLIC1, CLSTN2, ITGB3BP, CYP8B1,
CEBPE, BHLHE40, ITGAX, LOC644525, DAD1, ATP5MC3, CEP83, LTC4S, CXCL16, LOC151760, LOC645626, BTN3A3, NUP37, NDUFAB1, LOC145837, GCLM, ERI1, DEGS1, ELFN2, BPY2B, IFI27L1, FAM86B3P, ANKRD45, ISCA1, CBX2,
CPNE9, FLRT1, KLHL13, MYF6, APLN, EPRS1, LOC643770, NR1H3, DAW1, CUZD1, KCNK7, NAT10, FHIP2A, MOAP1, SRARP, HDHD2, ADGRA1, COQ6, KAT6B, MARCHF2, LOC93463, TOP6BL, CTF1, ATP11A, BLVRA,
NDST3, CDC73, NUP98, CMIP, LENG9, JPT1, DYNC1I2, CAPN12, NDUFA1, FAR2, DVL1, NUTM2F, GPR173, LRIG1, CCDC182, MUSK, KLF12, CSTF3, LRRC52, HCRTR1, GLE1, CCDC157, MED31, APOBEC2, ACOT1,
NCOA4, CERT1, KLHL28, ETV7, ALDH4A1, IFI35, LRSAM1, LOC51145, MYH7B, CETN2, ALG3, KLC2, CRTAM, ITPRIP, MAT2B, MFSD6, EXOSC4, DZIP1, EVA1C, KCNS1, GJB6, POFUT4, HCG22, LZTFL1, CELSR2,
IFI16, COPS5, DNAJC24, LLGL1, ERGIC3, CPLX1, IL33, GLB1L3, ARHGAP10, CCNH, MICAL3, COA8, DPEP1, NFU1, H1-0, MYL10, C19orf25, COL4A2, GNGT2, GLP1R, NR3C2, AP2A2, EPHB4, LNPK, AFG3L2,
GFRA1, FAM90A11, DDA1, B3GNT1, CBARP, ANXA7, IL7R, METTL16, LOC388780, CRTC2, ARL1, CD200R1L, CADM2, IL23A, AKAP3, ATF6, LOC100506127, DCN, LTB4R, AGA, GCNT1, GOSR1, HIRIP3, LSP1, MYH8,
EDARADD, MYOF, HSPA1L, MRPL47, LINC00907, BCHE, MAGEA6, ADRA1B, KRIT1, ABCF2, KIAA1755, CLDN2, LUM, DSG4, CSTF1, FMNL1, DNAJC15, CRB2, HK2, FASN, JMJD1C, MLN, CLDN5, LRRC14B, NAALAD2,
NME9, FN3K, KDELR2, LOC642502, LRWD1, NLGN4Y, CACNA2D4, EPHA8
